Organism: Homo sapiens
Source: DGIdb

Targets (7):
- CYP1A2 (cytochrome P450 family 1 subfamily A member 2): DTC
- CYP2C19 (cytochrome P450 family 2 subfamily C member 19): DTC
- CYP2C9 (cytochrome P450 family 2 subfamily C member 9): DTC
- CYP2D6 (cytochrome P450 family 2 subfamily D member 6 (gene/pseudogene)): DTC
- CYP3A4 (cytochrome P450 family 3 subfamily A member 4): DTC
- GAA (alpha glucosidase): DTC
- MAPT (microtubule associated protein tau): DTC

Compound: GNF-PF-3537
